# TEAD4

Organism: Homo sapiens
Source: Enrichr library BioPlex 2017
Set type: proteins that physically interact with the named protein or belong to its complex
Resource: http://bioplex.hms.harvard.edu/

Genes (12):
DLG3, FN1, LYPLA1, PARN, SNX6, TEAD1, TEAD2, VASP, VGLL4, VTA1, WWTR1, YAP1
